Organism: Gallus gallus
Source: Gene Ontology annotations
Aspect: biological process
Evidence codes: IDA direct assay; IEA electronic annotation

Genes annotated directly (3):
- STOML2 (stomatin like 2): involved in, IEA
- RSAD2 (radical S-adenosyl methionine domain containing 2): involved in, IEA
- IL18 (interleukin 18): involved in, IDA PMID:12902481

Further genes annotated to more specific terms (16):
- A0A8V0XN35
- ASCL2 (achaete-scute family bHLH transcription factor 2)
- ENTPD7 (ectonucleoside triphosphate diphosphohydrolase 7)
- GATA3 (GATA binding protein 3)
- IL10 (interleukin 10)
- IL12B (interleukin 12B)
- IRF4 (interferon regulatory factor 4)
- KMT2A (lysine methyltransferase 2A)
- MTOR (mechanistic target of rapamycin)
- MYB (MYB proto-oncogene, transcription factor)
- NFKBIZ (NFKB inhibitor zeta)
- PDP2 (pyruvate dehyrogenase phosphatase catalytic subunit 2)
- PIK3R1 (phosphoinositide-3-kinase regulatory subunit 1)
- STAT4 (signal transducer and activator of transcription 4)
- TBX21 (T-box transcription factor 21)
- TOX (thymocyte selection associated high mobility group box)

GO term: CD4-positive, alpha-beta T cell activation
The change in morphology and behavior of a CD4-positive, alpha-beta T cell resulting from exposure to a mitogen, cytokine, chemokine, cellular ligand, or an antigen for which it is specific.
Identifier: GO:0035710
Parent terms: is a alpha-beta T cell activation
Child terms with annotated genes: CD4-positive, alpha-beta T cell differentiation (17)
